Gene list: hsa-miR-770-5p
Species: Homo sapiens
Database: Enrichr library TargetScan microRNA 2017
Set type: predicted targets of a microRNA
Resource: http://www.targetscan.org/

Genes (1893):
PSRC1, PPM1D, ZNF253, PTGIS, POLDIP3, ARCN1, GORASP1, GLIPR1, PPL, ZSCAN2, ATP9A, CACNA1E, USF1, HSDL2, F2RL3, ERCC6, TRAPPC2, KIF3B, GDPD5, HEXIM1, NRP1, RGS16, RPS6KA6, SAMD9, TMEM121B,
RHOQ, SLC25A34, EPB41L5, ZNF609, KRTAP3-2, ARHGAP24, CACNB1, ATP13A3, EPHB1, SLAMF8, TSSK1B, ATPAF1, NUCB1, IRGQ, CACYBP, ACP3, GNPNAT1, FAM204A, ANK2, CCNJ, CREB1, ZNF611, MRPL22, SYNRG, INPPL1,
YIPF1, STXBP3, PBK, ANKRD40, ZBED10P, MACROD2, SOBP, USP12, TM9SF4, F5, SHISA9, LACC1, KRR1, TFAP2C, TENT5C, ZNF420, TNFSF15, DCUN1D5, MYH10, TAT, TRDMT1, CYSLTR2, DUSP26, BAGE5, GGA3,
TFRC, KCNG3, CASK, GABRA3, SLC5A1, DHH, R3HCC1L, CDK19, CCNE2, CASTOR3P, MAPKAP1, CIRBP, TNNI1, TECRL, CDK17, IGF2BP2, ENTPD1, MR1, SPTLC2, TMEM100, CCBE1, DLG1, DDX6, IGF1R, SEC63,
SOCS4, SERINC5, DVL3, GTF2A2, POGLUT3, RRM2B, LCLAT1, TIMELESS, SH3TC2, MKRN2, ZNF417, DCAF7, BBS7, PKD2, NAALADL2, LUZP6, PACSIN1, MBLAC2, MED6, SLC24A2, WSCD1, GABRA4, DISC1, RAD23B, DOCK8-AS1,
XRN2, RANBP9, PI4KB, FCHO2, ZNF169, PARP8, FSHB, NAMPT, OSBPL8, ZNF280B, COPB1, C11orf21, NKAIN4, STMN1, PDE3B, UPRT, IRF6, CAB39, POLH, MECR, SVOP, TMEM74B, MOG, ITPRIP, HTRA2,
KRT40, TIPE1, HCN4, SOS1, FBXO32, ZNF682, TLCD5, GRAMD2A, GLCCI1, RNF170, IHH, COA7, KCNJ1, CBLN2, INVS, BTN3A2, IGFBP5, PSAPL1, TBK1, LTB4R, EIF2AK4, PRKD3, UNC5C, ZNF208, TYW3,
PAQR8, IREB2, KLHL14, PLEKHG4B, NXPH1, ZNF90, SELENOH, NXT2, TNFSF13, KBTBD11, AQP4, PAAF1, BCL11B, TMCC2, TMEM170B, PBX1, SEC14L5, ZNF737, CLDN16, TCL1B, SLC11A2, HUS1, CCNG2, CIB4, HUNK,
PAPPA, OXCT1, PLCD4, RALYL, TSPAN13, AMIGO2, WNT10B, PDIK1L, ANK3, SCAMP1, ZNF418, GDF11, KLF13, HSPA13, SLC38A1, BAGE3, ATP11A, IPO8, TMOD1, ANP32A, DTNA, ANTXR1, FGF1, PANX1, PVR,
ARRB1, SHC3, CDKL4, ZNF81, GEMIN5, SCO1, CELF5, ZNF555, ZNF707, SNRK, NMNAT2, TAF7, SLC1A2, FST, ZNF776, NFATC3, RBM47, POGZ, PRR14L, CUL2, LGI4, STK35, GADL1, RECK, SHROOM4,
OSBPL9, CCDC102B, KLHDC1, MSMO1, NKAIN2, ZFAND3, NUDT12, POC1A, ZNF154, PYROXD1, MARK2, SSX2IP, ELOVL4, FCRL5, AADACL3, LINC01587, ARHGEF6, LRRTM4, MBNL2, ZNF107, ZBED11, C22orf46P, ZNF83, MYH15, KLHL28,
ARNT2, AP3S2, NIPA1, REEP1, PHKB, TSPYL5, ATP2B2, CDR1, SMIM15, GZF1, GLS, PKHD1L1, XBP1, SLC35E2B, PLIN3, RPS6KA3, ST8SIA4, RBM12, KHSRP, SRSF1, PCDH18, MAOA, ANKFY1, DOK5, GJA4,
TCF19, SENP7, ZDHHC7, PSD3, ARHGEF38, NUS1, LCT, ADCYAP1R1, HS2ST1, SUMO1, IL21R, CNTNAP2, HSPB8, PLXDC2, GAB1, ACVR2A, RBM25, PARM1, TANC2, SHISAL2B, ZNF708, GTPBP10, SH2D5, PROP1, SLC27A1,
AMD1, PTPN14, IYD, CHM, TSPAN12, EGR1, ANKRD50, SLC25A36, ZNF506, MBNL1, DOK6, ATG2B, RALGAPB, FAM170A, TGFBR1, EHHADH, FHAD1, FOXK1, MAPKBP1, DHTKD1, ICA1L, SLC37A2, RHPN1, TCEA1, MRPL42,
TRIQK, SHISA3, LAMP2, GPR160, LATS2, SH2D1A, STRN, MXRA8, CSPP1, RNF166, C7orf57, CPEB2, EYA4, PDLIM2, DUOX2, BRWD3, KLHDC10, FGF13, BIRC2, COA8, NT5DC3, MX1, KIF1B, PKD1L2, ECT2,
FHIP2A, SNX1, FNDC5, LRTOMT, PDK2, BTRC, ALDH1A3, HOXB2, ST7L, RTL8A, CDKAL1, CARNS1, POFUT1, MBP, FAM135A, NUFIP2, SP4, GPR173, CTAGE9, PAPOLG, ZBTB43, CABLES1, CTPS1, ABRA, ZNF701,
ZNF578, DENND11, NIN, TBC1D14, TRIM67, COPG2, FIGN, FZD4, CAV2, ZNF676, WDHD1, CARM1, SMC5, STAG3L1, SCG2, PGM3, SBNO1, HSD17B13, MAN2B2, SLC30A9, CD59, ADD3, OGT, NPAT, MAML3,
SHCBP1, ZNRF2, SCRN1, KIF3C, NTRK2, SYT14, LRP5L, ATXN10, RGS5, SLC39A6, NUDT16, MIP, NHSL3, SLC16A2, HNRNPLL, ESR2, SPICE1, MCUR1, MYOM3, MTX3, KIF1C, SP100, PDCD1LG2, NDOR1, NAA15,
RBM3, NUDT4, ZNF33A, WDTC1, ENTREP2, CDC25A, TPM3, PDX1, VAPA, SLCO2A1, BNIP2, IL31RA, CNOT6L, PGF, LHFPL2, KANK2, OLFML2A, PUSL1, ODR4, ZNF718, CD2BP2, NRIP1, ZFYVE27, TDRP, SLC27A3,
MAP3K13, ARHGEF7, CHERP, RYBP, SAP30L, SNW1, TRPA1, ARFGEF2, TERB2, SMN1, BRI3, DNAJB14, NDST3, HLA-DOA, ZNF12, PERP, GALNT10, WIPF1, STRN3, LAMC2, REST, FBXO17, PTGER2, ANKRD13C, SIRT7,
SH3RF1, MSS51, TTC19, AUTS2, RAB3B, AOPEP, DTX1, CCNY, C12orf42, ALKBH8, CHD5, FOXL2NB, YWHAG, IST1, PPP2R1B, MID1, EXPH5, MCCC2, ZNF641, ANTXR2, GRIN3A, TSFM, ANKRD27, NCEH1, RIOX2,
AEN, UBE2J1, FEM1C, ELF2, PIGH, ZNF514, HEG1, SLC35D1, CEP72, HPS4, PCED1A, CYP4F22, TSPAN11, SPHK2, ITPRIPL2, RCBTB1, TLR7, ADGRD1, RCN2, HELZ, MAP3K1, TYMSOS, GABRR2, ZNF490, TIMM8A,
CHCHD3, ZNF780B, DAG1, TSPYL1, ATXN1, PI4K2A, CREB5, FIGNL2, CDS2, MACF1, FAM219B, DNER, TOM1, SAMD7, XPO7, PTGFR, JMY, COMMD9, ARHGEF10, ADAMTS5, GLB1L3, NAA30, LPGAT1, ABCG2, ITGB3,
AFF2, YAE1, MARCKS, ALG9, IFT80, PLAGL1, PRR32, STEAP3, APOBEC2, XK, LINC02902, ZNF250, CACNB2, OSBPL6, GOLGA6L6, ZXDC, RAB23, ZCCHC2, ZNF236, PLCL1, SLC30A1, PLEKHG7, FAM114A2, CCR4, BEND2,
FOXN4, FAM181B, USP1, STAC2, LGALS3BP, CHRNB2, SCYL3, NACC1, PRDM11, TK1, TMEM167A, DNAJA2, MLEC, PSMA5, SECISBP2, PRRT2, IL18R1, RAB14, NF2, ZNF705D, MAPRE3, STEAP4, RUFY3, CPEB3, SASH1,
GCLM, CNTF, ZNF14, AIFM2, CXCL11, NCAM2, TXK, SLC33A1, AASS, QTRT2, WDFY1, CCN1, SGK3, RBM41, ITGA11, AKAP11, ABL1, AFAP1L1, GFRA1, RAC2, LGI3, PPP3CA, RBM14, ZNF257, AMOT,
CARHSP1, CD44, SMG1, MAP9, TRAF6, LRRFIP1, SECISBP2L, GABRP, ZNF714, PLAC4, IL36RN, FKBP5, PRR15L, FAM181A, PDZD7, SPATA2, ABI1, FAM169A, PLA2G12A, CLHC1, PTPRF, PRXL2B, FYB1, AGPAT5, NDRG3,
SYNCRIP, NOL9, GAS2, KRT82, SACS, DNAJC25-GNG10, ZNF841, SOX6, ANXA6, MATN3, MTPN, CRNN, BCLAF1, ZNF24, KGD4, ZNF557, ZNF568, ZC3H12C, SLC45A1, IGDCC4, THAP9, RAB27B, BRPF3, PTBP3, CACNG3,
EIF1AX, LRRC58, SPIN4, COL24A1, ZFP90, STK17A, INKA2, ZNF431, FNIP1, GID4, SCN4A, MARVELD1, NFIB, ZNF845, TCHH, GPM6B, ASAP3, INSIG2, RASSF2, KPNA5, TP53INP1, SUMO3, SEMA5B, SSTR1, THAP5,
PPM1A, ANKRD46, SRSF12, CRLF3, TRIM4, SH3GLB1, GRIA2, CERS2, KRAS, TOP1MT, SCAI, CERT1, KCND2, RNF168, ADAM23, SNAPC1, CYCS, CPNE8, PRPF38B, UBQLN1, NFYB, ERN1, KCNQ5, SLC19A3, IFI44L,
FAM20B, RBM46, SNTB2, LPIN1, AFF4, CNNM1, FREM2, AQP7, NMT2, CDHR3, ZNF85, PAFAH1B2, LHCGR, VPS13C, CFAP70, FAM124A, SLC66A2, RFX4, SLC31A1, TARS1, FRMPD4, KDM8, RASSF10, DDX53, SAMD8,
FAAH2, ATG5, OAS3, MAN1B1, DNAH12, SOWAHB, MCHR2, SLCO2B1, EMX2, SPTBN1, STX17, NCAN, ZNF516, SDCBP, PUM1, CDON, KIAA1217, CASP10, PLXNA4, TBC1D9, GTF3C2, GEN1, CEP350, PHF14, SLC25A23,
RSU1, ANGEL1, AFF1, OR7D2, SRSF10, POLI, ZHX2, SPECC1L, BMAL1, PSMD9, GPR26, SLC39A14, CNEP1R1, NSL1, PTPN21, ZSCAN32, FGF14, GPD2, COASY, SLC16A1, CDC14B, PTP4A1, MBTD1, CYRIA, ZNF493,
MAL2, ZNF468, ENDOV, KCNJ3, LRRC8C, SPRED1, FAM124B, CCND2, HS6ST2, SLC39A8, TIPE3, SPRYD4, SAPCD2, HNRNPU, CLIC6, VASH2, FAM217B, HLA-DPA1, SP1, SYT2, BIK, RHOBTB3, TMEM255A, MYT1L, ABHD17C,
PURA, HSPA5, ZNF273, PTX3, SLC9A8, GUCY2C, RPIA, MBD2, ZNF175, NUDCD3, KCNJ10, ESCO1, RNMT, EGF, HELZ2, MLLT11, RCAN2, C11orf42, ARHGAP32, ETF1, TXNDC12, BAP1, RND2, ADAM22, FBXO10,
PHLPP2, KRTAP13-2, RPE, AGTR2, TTC9, PPFIBP1, MED13L, RAB8B, CCDC142, SH2D4A, PHKA1, COMMD6, VAT1, FAM76A, GDAP2, HS6ST3, DCAF12, NANOS1, ADCY1, PI4K2B, CRACD, TRAK1, EVI2A, BIVM, GPC6,
GTF2A1, TMSB15A, NEUROD6, IL1RAP, ARHGAP12, SCARB1, P2RY1, ADARB2, NUCKS1, SLC7A6, UQCC6, TCAP, PLA2G4A, WARS2, CCZ1, ARB2A, RAB3GAP2, LRRC38, LIG3, PODXL, NSF, KCNK5, XAF1, GPATCH3, METTL15,
ATP10D, RBM15B, HOXA11, CCDC34, ZBTB33, LRFN5, RSAD1, PRIMA1, IPMK, CYREN, FOXRED2, PPP1R12B, PHF20L1, HSBP1, LBR, FGD2, MAP4K4, MNX1, ENTPD2, CYB5D2, ABHD5, PKP2, LPP, PARD3B, YLPM1,
NETO1, SLC30A7, THRB, PIK3R2, ZNF606, SLC17A6, PHTF1, TMEM178A, GLIS3, CMC4, YWHAE, ZBTB44, DCTN5, CDKL2, SRP72, LANCL1, PCLO, GAB2, RAX2, NODAL, ATP1B4, ZFP91, ALPI, MAGEB3, TMX1,
GOLGA1, FLG2, CLTC, ZFP82, POU3F2, CXorf65, ATG10, SYDE2, ARHGAP18, MESD, FAM169BP, SIN3A, ZNF213, FAM174B, ITGA4, FAT4, SLC12A6, ZNF746, PDGFRA, RCOR3, ABI2, SC5D, ETNK1, ZNF732, IPO9,
HEPACAM, PTGES3, SYPL2, CTAGE4, SFRP5, RAPGEF1, CEP44, EFHC1, BRWD1, REEP5, SMCHD1, ZDHHC20, BTN2A2, E2F3, DHX15, TXNRD1, KCNN3, CLDN12, ARPC2, GNG10, SLC15A2, IL6ST, VPS37A, APOLD1, ACVR1B,
SEMA4D, BCR, RPAP1, RDH11, SWT1, ZNF562, SLC18A2, ADRA2B, FMN1, INSM2, NFATC1, KCNQ3, CD302, TIPARP, GOLGA6L1, DNAAF9, KCNK1, ZC3H7B, SLC12A8, PPP2R3A, THNSL1, C5orf63, MRC1, PLA2R1, GLYATL3,
IGF2BP1, ARPP19, ZNF594, CCDC93, KSR2, NLRC3, TTC33, SLC26A2, C16orf82, GEMIN8, CCER1, ARF3, SLC38A12, GAGE1, GOLGA7, MAGT1, SBSN, CCZ1B, VAMP3, SMAD1, ZNF519, SPCS3, BCAN, NSD2, ZBED2,
WDR5B, KCNJ2, PDCD2, WDFY4, COL5A2, KLF14, VTA1, SMPD3, CNGB1, MRPL11, SGTB, EML4, STAG3L2, RHBDF2, USF3, PRKCB, POP7, GLI2, DLX3, CCDC149, KCMF1, NABP1, SPX, KLHL6, TESMIN,
TECPR2, UTP23, BCAP29, PHTF2, ATP6V1C1, ADAMTSL5, UTP14C, IKZF4, MALT1, MBNL3, DIS3L2, AHR, FUT4, ERC2, SORT1, QTMAN, RAB33B, STC1, NR2C1, CLEC4A, SMN2, TRIM6, EPHA7, IGSF3, LMBR1,
BZW1, ITPKC, PHF5A, EIF4G3, MAPK1, ILDR2, STX1B, CNRIP1, ZFP41, CSGALNACT1, FAM111A, RASSF3, NPAS2, GPR65, CACFD1, STAU2, GPD1L, HOOK3, VAV3, CCDC60, UNC13B, MYBL1, GALR1, RBM26, ZNF148,
PABIR3, AJUBA, HIPK1, EPB41L1, FAM161A, ZFAND5, PLK3, KDR, CLCN5, ZNF587, PARP11, KAT2B, TMEM129, GOPC, DNM1L, DMRT1, BAGE4, SEMA6A, ZNF813, CFAP410, ERMN, CXorf38, STAC, CTSV, PEX13,
TSPAN31, TMEM236, VCAM1, TDP1, PTPN12, DEK, BCLAF3, CD247, TMEM25, SLC5A5, MARCHF6, CKS1B, PCTP, TRIAP1, DDX18, KATNBL1, OTUB2, HYCC2, BAZ1A, SLC30A5, RIOX1, EPHA10, CCNO, ZFYVE28, TENM4,
CLNK, FMOD, PLEKHA5, UBE2D4, SCUBE3, RICTOR, ZNF324, ZNF709, MARVELD3, NELFA, RASSF6, SLC5A3, SLC6A20, SPTSSB, CDV3, ZDHHC23, TMEM116, ELAVL2, TCF4, DLG5, MYO6, CEP20, SCRT2, ZNF667, ARHGAP5,
NUDCD1, ARMC5, PHF20, IRF2BP2, CLN8, GBP6, TRIM9, TRERF1, TNFSF12-TNFSF13, PCGF3, RNF144B, ZKSCAN3, MDM4, TPP1, ARID2, PPP1R9A, PNMA3, DIAPH3, GATAD2B, POLD3, CHMP4B, RET, BTN3A1, GLYAT, MARK1,
CBX5, ECE2, RIMS3, PIGR, UPF1, SLC8A3, PKIA, SYT13, ATAD2B, CCN4, LYPD5, CFAP44, RHBDL3, NLRP5, G3BP2, OAF, FAM89A, MAGEA5P, LILRA6, VEZF1, POFUT3, PTPRU, ITCH, BCAT1, FYCO1,
SOX2, TTPAL, ZNF117, AHCYL2, MGRN1, STAG3L3, AFG2A, TM9SF3, PHACTR1, ZNF716, SP3, PRKD1, CELF2, PHC3, ATP2C1, TMEM212, ZWINT, ZNF705A, PPME1, ALG13, CNR1, TNFRSF10B, HIPK2, RABEP1, AP3M2,
VSTM4, DDHD1, WHRN, SUB1, TIPRL, XRCC2, SOX1, RMI1, IDH3G, ERO1B, IP6K2, RARA, AKAP12, APOOL, ARPIN-AP3S2, POU2F1, NUP153, NFIA, BTF3L4, NECAB1, AKAP10, ZNHIT6, ESR1, CCDC88A, ZNF626,
CDS1, MSTO1, A4GNT, COLQ, ZNF808, RAB11FIP1, USP24, ARHGAP6, USP42, MAP3K2, AKIRIN2, ADCY5, SLC46A3, ARID5B, RAB9B, KCNJ11, CHIC1, C1orf21, BAGE2, ZKSCAN1, DIDO1, EMX1, MTF1, PXMP4, SLC7A2,
RNLS, TIMM17A, BMP6, SPHKAP, TRIM25, PIGK, RLIM, DCP1A, RGS3, MTDH, NPY2R, GTF3C1, PRKCA, DNAL1, FGF5, UBE2B, MBD1, IPPK, HAPLN4, DENND5B, BEST3, SF3B1, SAMD12, TMED10, RAD51,
PCYT1B, SAR1B, MET, PDE10A, ENAH, DLG3, VGLL4, DTNBP1, MYO5B, S100A7A, HIC2, TNFRSF11A, PPP1R3B, TBC1D12, PRR13, TGDS, TNKS, PAG1, EAF1, RAB37, P2RX1, DCN, LINC00598, KCNJ14, HEMK2,
THSD7A, ZNF816, FBXL19, S1PR3, PPP1CC, HPGD, ATP11B, NEU3, FAM241A, SGK2, CASP14, ALG10, HBS1L, ZNF335, TMPRSS11A, VPS53, APOBEC3H, AHRR, BBC3, NPTX1, RNF2, ARGLU1, GPR171, ASTN1, FAM133A,
PCDHB3, APLNR, APPBP2, TAOK1, LY75-CD302, RASA3, ZNF138, DNAJC19, SEPHS2, ELL2, MRPL15, ZNF28, CNTN4, ZNF816-ZNF321P, HORMAD2, STK38L, HKDC1, SLC6A15, EFNB2, HEBP1, IRAK3, KCNMB2, AK4, GOLGA3, RIMOC1,
SEC11A, TMPPE, TFCP2L1, AQR, IMMP2L, ABHD12B, RASGEF1A, CS, GATC, KRT75, GSDMA, NRG2, MRPS27, INPP5F, SNRNP48, SETDB2, FOXI1, PHACTR2, MPDU1, AKNA, SLC2A1, ZNF22, ATRN, ZNF761, RNF125,
ZNF395, MED20, CCDC85A, UBR3, KLHL3, LARP1B, OGN, S100PBP, APH1A, POU2F2, PIP4K2A, UNC5CL, UBQLN4, RUNX3, MAP2K4, DOK3, IGF1, PRDM10, SLC9A9, ISY1, ZNF764, SLITRK5, PKHD1, TRIM33, THEM4,
ARIH2OS, CCDC152, TBC1D13, RCN1, MINAR1, ZFHX4, RHBDD2, FRA10AC1, TTC14, DYNC1LI2, EDA2R, CCDC122, ZNF22-AS1, ZNF561, GBP4, KCNJ12, HDAC2, RAPGEF6, SFXN2, CHSY3, ARHGAP11A, WNK1, DCAF12L1, DCUN1D3, KAZN,
XDH, C4orf17, SRRM4, RBM27, EIF5A2, ZDHHC11, FZD6, MMAA, ANKRD52, PTPN1, PTAR1, AKAP19, TM2D2, ZNF544, LRRC27, ACVR2B, NOM1, WDR33, ERMP1, GRK3, HYPK, NCOA5, MED27, ESPNL, TFCP2,
CDC123, PITRM1, PLEKHA8, GNG12, TOR1AIP2, UBR7, USP33, LIMK2, SH3D19, THAP12, TOR1A, SCAF11, SAMD3, CNTD1, RBM20, STK40, MDFIC, ZNF875, NEK11, ASXL1, TEAD1, MED13, SEC62, VPS13B, CSRNP3,
GRM5, TIMCC, USP8, MS4A2, ITGA10, AK5, SMAD2, PITPNA, MRPS16, PIGO, ZNF140, F11R, DIP2A, PAPLN, SLC25A6, PTPN2, PPP2R5C, SIK2, DCUN1D1, LUZP4, LIMD2, FXN, NUP98, ZMAT3, ROBO2,
ILF3, ZNF829, GOLM1, ECI2, SLC38A2, TNN, WDR17, ATXN7L3, NFATC2IP, MATN2, DCX, ZNF497, SLC23A1, NCLN, SMARCA5, CLXN, COG5, GPALPP1, ZNF521, GTF2F2, ARFGEF1, PDE5A, DPH6, ZNF260, TGFB2,
IRF2, ZNF678, IARS2, MESP1, CSMD2, PPFIA2, B4GALNT2, ZNF765, ZNF233, COX4I1, GJA5, LEPROTL1, SLC25A24, ZNF605, TMEM94, EPM2AIP1, ZNF91, AFF3, TPPP, CCDC71L, TSPAN14, EPHA3, AGFG1, EBF3, OTUD4,
ABCC5, SUCNR1, TMEM132C, ZNF704, RNF122, SETD7, HERC4, SMARCC1, PRLR, NCOR1, ALG10B, HES2, ENOSF1, TET2, ZNF33B, KIRREL3, ANGPT1, ADO, GFER, CCNT2, ADNP, WWC3, RAI1, NHERF2, CABP1,
GIMAP6, BTG1, CYP2C18, CDHR1, SNX29, FRMD4A, IKZF2, ZBTB9, SF3A1, FOXA3, CGRRF1, LIN28A, GMFB, RYR1, OTUD3, SAMD5, HOXA9, NLRC5, SIX3, DCAF4L1, TNKS2, NPHP4, PNPLA4, BAG5, PCDHB4,
OSGIN2, MFAP1, RBM33, PDAP1, CCT7, OPN5, OPTN, RCOR2, ZNF850, ZEB2, TACC1, ARHGAP31, RAP1GDS1, UNKL, CAMKK1, TMEM132E-DT, INO80D, NT5C3A, LYRM2, ULK3, C6orf132, FMO1, SLC35E2A, CRIM1, ARHGEF39,
ACBD5, NOL10, DSTYK, LRRC3, ZNF675, CBFB, SLC22A3, JMJD6, HSPA9, ZNF146, STX18, POMT2, NDC1, FBXW7, CRLS1, ZNF100, PCARE, RRAGB, LCOR, KCNC2, LMO7, KIAA0040, SREK1IP1, CHDH, ZKSCAN5,
KPNA1, CILK1, NEUROD2, ENTPD4, ZNF302, HMGN5, PRKAA1, ATP6V0C, TLCD4, QKI, EPB41L4B, BCCIP, CRISPLD1, SDR42E1, ANKRD33B, NAV1, SLC44A3, TRPS1, HGF, PTPRB, PTCH1, CYB561D1, ZNF215, UNC80, CFLAR,
ODF2L, GRIK3, SLC5A7, IL11, MAGI3, BCL10, FHIP2B, EDEM1, CNTLN, TIFA, PARVA, LCP1, RPAP2, ZDHHC21, SLC30A6, ZNF621, MID2, MOXD1, MKI67, TRIM66, DUSP14, FTCD, ZFPM2, SLC6A16, ZNF254,
RAB11FIP4, INAVA, RPL32, TMEM26, ZG16B, THAP4, CISD2, RBFA, CELF3, FAM120C, SHE, GTF2I, NAP1L1, DACH1, ZFP1, MTSS1, ZNF740, PFKFB2, ADH7, GK5, CALM1, ZBTB10, TRPM7, SRGAP1, TRIM56,
ZNF480, SEPTIN11, RCHY1, UBXN4, SNAP23, NKTR, ANKRD23, CTNND1, PAN2, TENT5D, LRP6, MYO16, VAMP5, FRS2, BRD3, KLHL42, STX12, VENTX, PACS2, TNFRSF19, GRM6, TMEM185A, GCLC, BBX, ZNF619,
GCSAML, MAMDC2, FBXO22, JHY, BLTP3A, CAPN1, AGPAT4, ERLIN2, FLI1, STX16, OSTC, OTULIN, SEC23B, EXOC8, NOTCH2NLA, A2ML1, DEUP1, ZNF695, TLNRD1, BACE1, GOLGA6L9, ACOT13, ZNF652, MAT1A, PAX7,
ME1, ZC3H7A, SLITRK1, ELK4, WWTR1, TFEC, CSNK1G1, XPNPEP3, SPIRE1, MOB3B, PYGM, TXLNG, C8orf44-SGK3, NCOA3, NCK2, CCNP, HEATR1, PURB
